Set: SK-MG-1
Species: Homo sapiens
Database: Harmonizome dataset COSMIC Cell Line Gene Mutation Profiles
Set type: cell line
Association: gene-cell line associations by mutation of gene in cell line
Measurement: gene mutation by data aggregation

Genes (435):
AASS, ABCA6, ABCB1, ABCC10, ABCG8, ACACB, ADAM2, ADAMTS12, ADAMTS16, ADAMTS7, ADAMTSL2, ADGB, ADGRG4, AFDN, AFF4, AGAP1, AGL, ALX4, AMELX, ANGPTL2, ANK3, ANKRD11, ANKRD22, ANO7, AP5Z1,
APEX2, APOA4, APOB, AQP7, ARMC1, ATAD3A, ATOH7, ATP2B3, BCL9, BMX, C2CD5, C4A, C4B, C5, CACNA2D4, CACNB1, CACNG6, CAPS2, CARD6, CCDC18, CCDC7, CCSER2, CD209, CDC42EP2, CDH23,
CDR1, CEBPZ, CEP104, CFAP57, CFAP70, CHCHD6, CHIA, CLIP1, CLTC, CNR2, CNTNAP2, COL12A1, COL1A2, COL5A1, COQ4, CPA1, CPA5, CREB1, CSHL1, CSMD2, CSN3, CTTNBP2, CXCR1, CXCR5, CYFIP1,
CYP3A4, CYTIP, DACH2, DCAF15, DCHS2, DCLK2, DCLRE1B, DDHD2, DDX46, DEFB119, DEFB134, DEPDC1B, DGKA, DGKG, DHX16, DLG2, DLL1, DNAH1, DNAH2, DNAH5, DNAH6, DNAH7, DNAH8, DOCK10, DOCK4,
DPEP3, DPY19L4, DROSHA, DSG3, DYM, DYNC1H1, DYNC2H1, E4F1, EDF1, EDIL3, EFCAB14, ELF3, EMC1, EMILIN2, ENTPD3, EP300, EPB41L4A, EPB41L5, EPHA7, ERBB4, ESF1, EVA1A, EVPL, F12, F13A1,
FAM3A, FAM47B, FAM47C, FAT2, FBLN1, FBLN2, FBXO42, FCHSD2, FCRL3, FCRL5, FLCN, FLNB, FRAS1, FRMPD4, FTH1P19, GABRB2, GCK, GCNT2, GDF9, GIT1, GMPR, GRIA1, GRID1, GRM2, GSDMC,
GSPT2, GUCY1A2, H3-7, H4C3, HAS2, HEATR5A, HELZ, HEXD, HLA-C, HMCN1, HOOK1, HOXD12, HOXD8, HSD17B12, IGHMBP2, IGSF22, IL31RA, INPP5D, IP6K3, IPO8, IRX3, ITFG1, ITGAL, ITGAX, JAG1,
JAK1, KANK4, KCNK5, KDM3B, KIAA1671, KIF2A, KIF4B, KIFBP, KIR2DL1, KLHDC4, KMT2D, LAP3, LNX1, LPAR1, LRBA, LRFN2, LRRC40, LRRC46, LRRTM3, LSS, MAD2L2, MAEA, MAOB, MAP3K15, MAP7D1,
MAPK8IP1, MBL2, MC5R, MDN1, MED17, MGAM, MGLL, MMP12, MPP7, MPPED2, MRPL22, MTERF1, MTFMT, MUC19, MUC2, MUC5AC, MUC5B, MUC6, MYO1C, NARF, NBAS, NBPF14, NBPF7P, NCAM1, NDRG2,
NEB, NEBL, NEURL4, NEXN, NKAIN4, NMT1, NOP58, NPY1R, NR1H3, NRCAM, NSD1, NUDT7, NUDT8, NUP155, NUP98, OAZ2, OBSCN, OFD1, OR10G4, OR10K1, OR10W1, OR13F1, OR2AJ1, OR2AK2, OR2T11,
OR4A16, OR4A47, OR4C3, OR5L2, P2RY6, PAK1IP1, PARP4, PAX4, PCDHB2, PCDHG@, PCDHGA2, PCDHGA6, PCLO, PCM1, PCNX1, PCSK5, PCYT1A, PDZD11, PDZRN4, PGM3, PHACTR1, PHACTR2, PHF20, PHKG2, PHLDB1,
PIGR, PITRM1, PKHD1, PKHD1L1, PLCXD2, PLEKHA5, PLK1, PLOD1, PNPLA6, POLG, POLR3A, POTEG, POU2F3, PPIG, PPIL4, PPM1M, PPP1R16B, PPP4R3B, PRDM9, PRELP, PRG4, PRKAR1A, PROX1, PRRG3, PSMB9,
PTK7, PYGM, RAB40A, RAB9A, RAI1, RANBP2, RAPGEF1, RB1, RBM19, RBM23, RECQL5, RELN, RGPD3, RIMBP3, RIPK3, RNASE12, RNF157, ROCK1, RPGRIP1, RPIA, RPS6KA1, RYR1, RYR2, SALL3, SALL4,
SCAP, SCLT1, SCN4A, SEC14L5, SETD2, SH3RF3, SH3TC1, SI, SIGLEC6, SIPA1L2, SIRT1, SLC13A1, SLC15A1, SLC18A2, SLC25A24, SLC26A3, SLC27A6, SLC30A5, SLC3A2, SLC40A1, SLC43A1, SLC6A17, SLC9C1, SLCO4C1, SLTM,
SMOC2, SNAP91, SNAPC4, SNCAIP, SORBS1, SOX17, SP1, SPATA31A1, SPEF2, SPINK5, SPTBN5, SRRM2, ST3GAL1, ST6GAL2, ST6GALNAC4, STAB1, STARD6, STEAP1, STK32A, STXBP5, SUSD2, SUV39H1, TBC1D25, TBX18, TBX4,
TBXAS1, TCHH, TENM1, TET3, TH, TIAM2, TJP3, TLX2, TNIK, TP53, TPTE2, TRIM58, TRPC6, TSNAXIP1, TSPOAP1, TTC22, TTC38, TTC6, TTN, TTYH3, TYK2, UBE2NL, UBR4, UGT2B28, UPF1,
USH2A, USP4, VPS13C, VPS41, VWDE, WDR48, WDR62, WDR77, WNK1, WNT10A, WNT2, XIAP, XIRP2, XPO7, XRCC5, XYLT1, ZBTB10, ZC3H12C, ZC3H15, ZC3H4, ZCCHC7, ZFP90, ZNF256, ZNF273, ZNF350,
ZNF394, ZNF416, ZNF507, ZNF512B, ZNF536, ZNF607, ZNF679, ZNF780B, ZSCAN32, ZUP1
